# Tgif1 (TGFB-induced factor homeobox 1)

Organism: Mus musculus
Source: ChIP-Atlas target genes
Method: ChIP-seq peaks within 1 kb of the transcription start site, averaged over public experiments; at most 1,000 genes are listed

Genes ranked by mean peak score (1000):
Sugp2, Armc6, Ccdc134, Secisbp2, Scfd2, Lamtor3, Zhx1, Cpeb4, Yars1, S100pbp, Gle1, Apmap, Ss18, Oxsm, Ngly1, Lrpprc, S100a13, S100a1, Psip1, Acat1, Fbxo33, Asb1, Nsd3, Lss, Cemip2,
Hcfc2, Lactb, Nmral1, Bcl6, Rad51ap1, Ferry3, Zzef1, Cyb5d2, Synrg, Zfp219, Itgb2, Spast, Zfp672, Frat1, Atp6v0d1, Bzw1, Wdr26, Ppm1l, Nme1, Tspan4, Polr2l, Abhd18, Atp6v1h, Dscc1, Hdac2,
Borcs5, Pcyt1a, Pcyox1l, Pierce2, Ccpg1, Pcx, Kmt2c, Lnpk, Gtf2h3, Eif2b1, Cirbp, Mbd6, Kidins220, Ndst2, Hsf1, Bop1, Elac1, Rrp12, Gstm2, Atg101, Pdss1, Noct, Sptlc1, H2-T24, Nudt3,
Ubn1, Glyr1, Taf5, Mecr, Spi1, Lect2, Fn3k, Atp6v0a1, Ptcd2, Mrps27, Sepsecs, Ap1m1, Myl12a, Mfsd8, Vars1, D17H6S56E-5, Egf, Wdr3, Mlycd, Nup50, Atf4, Faf1, Synj1, Atrnl1, Tigd5,
Eef1d, Dut, Raly, Pusl1, Acap3, Rcan1, Kat6a, Dusp3, Yipf4, Arid5a, Rbm39, Slc35e2, Larp1, Atxn7l1, Slc9a9, Ceacam1, Nup107, Dop1a, Ckap2l, Urb1, Nphp4, Kcnab2, Ciao3, Tada1, Zc3h18,
Sec11c, Zdhhc7, Ube2b, Slbp, Arrb1, Ten1, Acox1, Tial1, Arhgap33, Atp2a3, Tbck, Aimp1, Shpk, Ctns, Mlst8, Sesn2, Ubald2, Dars1, Dap3, Map7d1, Myl12b, Il1r2, 6430548M08Rik, Fadd, Fus,
Naa38, Cyb5d1, Lrr1, Rnaseh2b, Mrpl48, Nin, Pxk, Znhit6, Sub1, Iqch, Aagab, Rps6ka1, Fnip2, Lgals8, Hps5, Gtf2h1, Rpn2, Mroh8, Galnt10, Uvrag, Sp140, Pkn1, Ulk2, Sp140l2, Frat2,
Sp140l1, I830077J02Rik, Tbc1d23, Xpo5, Polh, Pradc1, Cct7, Ubxn8, Ptdss1, Mterf3, Lpin1, Haus5, Nup58, Fam161b, Coq6, Nfx1, Wdr74, Trappc10, Fam227a, Cby1, Rchy1, Srxn1, Sel1l, Aatk, Cltb,
Plpbp, Cd164, Cnot6, Myh9, Zfp40, Septin11, Pigt, Ppp6r2, Lyst, Usp36, Hycc1, Mthfr, Clcn6, Selenow, Cmc2, Cenpn, Rasgrp2, Slc38a10, Mdm2, Ndufb1, Cpsf2, Tmem33, Tcp11l2, Med20, Gm20517,
Bysl, Sod2, Tnfrsf14, Faap20, Zfp457, Tom1, Asah1, C030006K11Rik, Frmd6, Micos10, Pfdn4, Tulp4, Oxr1, Urb2, Taf5l, Mars2, Fitm2, Flt3l, Sspn, Hpgd, Mob1a, Dhx15, Cln8, Slc35d1, Atosa,
Gspt1, Klhl5, Tmem260, Cmpk1, Fbxl14, Uqcc5, Acss2, Gne, Ndufv3, Sars1, Ssbp2, Tada3, Arpc4, Herpud1, Arhgap45, Tecpr2, Cinp, Chd1, Fnta, Atg12, Ap3s1, Cplane2, Slc25a16, Tmem126b, Slc45a4,
Mcts1, Abhd16a, Ankrd13a, Hsd17b8, Flcn, Med27, Zkscan6, Ndel1, Slco4c1, Dap, Epc1, C9orf72, Smc3, Nfu1, Supt6, Sdf2, Pitx2, Rab3gap2, Clock, Pik3r3, Tmco1, Crebrf, Ppil4, Psmg2, Cep76,
Ino80, Cdk12, Zfp654, Cggbp1, Tpp2, Ctnnbl1, Utp25, Vmac, Ndufa11, Dhrs13, Srek1ip1, Cwc27, Stat5a, Spcs1, Glt8d1, Pus7l, Irak4, Fas, Hectd4, Ifrd2, Prkd2, Mindy1, Tgif2, Cul2, Rpusd2,
Sys1, Exoc5, Ap5m1, Selenop, Ostf1, Nmrk1, Mfn2, Tti1, Rprd1b, Pdpk1, Psmd5, Eea1, Map4k1, Galr3, Eif3k, Asmt, Ccdc71l, Cspp1, Cops5, Rb1cc1, Card9, Pxmp4, Tmem186, Pmm2, Paxx,
Zfp408, Polg, Selenbp1, Osbp, Ppp1r12c, Agap3, Clmb, Usp16, Mars1, Ss18l1, Psma7, Clcn4, Atad2, Tmem9b, Rara, Ptgs1, Cyb5b, Psmc3ip, Paxip1, Usp4, Il1rn, Polr1g, Recql, Golt1b, Uros,
Bccip, Ankzf1, Scamp1, Rnf214, Pcsk7, Pigk, Ccdc91, Tbc1d2, Por, Ecsit, Elac2, Depdc1b, Pik3ca, Kri1, Nmd3, Mapk8ip3, Fubp1, Dnajb4, Rnf14, Stard7, Rmdn3, Hexb, Kif11, Pdhb, Gmfg,
Ankrd35, Elmod2, Ttc17, Slc30a7, Extl2, Asb8, Azin1, C130050O18Rik, Mrpl20, Cep170, Vmn2r4, Rita1, Ddx54, Sri, Slc22a15, Zfp51, Ncam1, Uchl3, Dgat2, Capza1, Macf1, Hars2, Hars1, Tfb2m, Cnst,
Stk17b, Pabir1, Fgd3, Rnf38, Atp9b, Tsr1, Prkci, Cdiptos, Cdipt, Arhgdib, Calm3, Serpinb6a, Ripk1, Tbkbp1, Ska2, Prr11, Fem1a, Rnasek, Cdadc1, Chd9, Hmx2, Gnas, Slc25a32, Dcaf13, Zfp324,
Luc7l2, Senp1, Pfkm, Spata2, Rnf114, Pex12, Adgre5, Npdc1, Nwd1, Mocs3, Ift27, Dpm1, Tgif1, Zfp948, Txnip, Atf7, Spcs3, Stat3, Fam174a, Zfp54, Cdca7l, Ceacam10, Slc7a11, Sort1, Mat2b,
Narf, Nup85, Rnf166, Ctu2, Tbc1d20, Susd6, Pard6a, Acd, Prdm10, Bzw2, Ankmy2, Vti1b, Pgk1, Rrm1, Cox20, Tfeb, Pbld2, Hnrnph3, Slc25a12, Pag1, Tst, Mpst, Fosl2, Adcy7, Vezf1,
Mks1, Tmigd1, Slc35a5, Mtfmt, Atg3, Lyset, Moap1, Lcor, Arid3a, Fam53c, Dedd2, Rbm6, Phf20l1, Ikzf5, Acadsb, Aldh4a1, Iars2, Akirin1, Cenpe, Edem2, Egln2, Chfr, Ncoa5, Phrf1, Eif3j2,
Eif3j1, Cops3, Triap1, Gatc, Trappc8, Pnpla7, Mrpl41, Psme3, Btbd1, 2610318N02Rik, Osbpl8, Nudt19, Pcid2, Dctn6, Cul4a, Ppwd1, Cenpk, Ndufb5, Mrpl47, Wdr37, Strn3, Sirpd, Ap4s1, Rmnd5b, Nol8,
Cenpp, Copb1, Rnf123, Mst1, Ltn1, Slc2a6, Tnfrsf21, Ints13, Fgfr1op2, Polq, Ranbp2, Fbrs, Dnajb9, Poc5, Rab44, Otud4, Zfp472, Prkdc, Mcm4, Thada, Gpatch4, Slc36a4, Ddx21, Rhbdd3, Nadk,
Gna15, Ewsr1, Sorbs1, Klhl7, Wdr5b, Pfkp, Afmid, Evi2a, Evi2, Nagpa, Appl1, Cenpw, Rnf139, Arhgef3, Polr1b, Mrpl4, Mrnip, Fkbp3, Pik3c3, Ercc6l2, Tgfbrap1, D3Ertd751e, Stx7, Oga, Psen1,
Dot1l, Lrif1, Rb1, Prpf40a, Arl6ip6, Aen, Ulbp1, Nob1, Arhgap11a, Cfap77, Rmdn1, Prdm9, Madd, Sdr42e1, Snx32, Lnpep, Fbl, Zc3h8, Eif3e, Rspry1, Psme3ip1, Mcrip1, Gon4l, Ipo4, Tor1a,
Endod1, Acad9, Ilf3, Cd244a, Vdr, Tbc1d13, Nat10, Baz1b, Dock8, Crebbp, Cast, Ap2m1, C2cd2l, Hadhb, Hadha, Usp38, Mia2, Mef2d, Eed, Msh5, Chst12, Farsa, Neurl1b, Rsph3b, Pigg,
Ddx50, AI597479, Heatr5b, Gpatch11, Slc5a6, Atraid, Gphr, Ddx20, Zfp706, Uprt, Gse1, Sfi1, Elf2, Dhx35, Rdh10, Chordc1, Prkar1a, Kin, Atp5f1c, Alg14, Utp18, Mbtd1, Atp11b, Mtmr14, Slc15a3,
Ydjc, Ccdc116, Ube2q1, Ttll11, Maco1, Ccnd3, Ccser2, Slc35e1, Zfp512b, Pmvk, Golga1, Dpp9, Rpl12, Lrsam1, Usp49, F10, Ect2, Slc30a1, Riok3, Slc37a4, Lancl2, Mideas, Alyref2, Rab1a, Mtmr1,
Kyat1, Ccdc85c, Commd9, Arl6ip5, Lrig2, Rfc5, Wdr4, Minpp1, N4bp2l1, Pip4p2, Zscan25, Urod, Hectd3, Atp6v1d, Nr3c1, Mllt10, Osbpl2, Klhdc2, Txn2, Gipc1, Eif2b3, Diaph1, Lipn, Lcp2, Vps52,
Trappc2l, Rps18, Galns, Plec, Exoc3, Fbxo8, Cep44, Sec24a, Jazf1, Helz, Chmp3, Kmt5a, Zpr1, Smpd1, Thg1l, Ppp6r3, Nup42, Tmt1a, Mtarc2, Rigi, Ska3, Mrpl57, Sgsm3, Nek9, Snx10,
Snap29, Pi4ka, Nup133, Eif2ak3, Crebl2, Zfp68, Ndufv1, Guf1, Tmem63a, Sun2, Slc46a3, Epg5, Mfn1, Dnmt1, Tubd1, Rps6kb1, Srrd, Hps4, Coa4, Mical1, Cyp51, Kiz, Lrrc45, Cenpx, Hipk3,
Clk1, Aph1c, Mcl1, Cpeb3, Tbc1d10b, Mylpf, Lilrb4a, Them6, Phf23, Iars1, Rragc, Htt, 2310033P09Rik, Vgll4, Dlst, Ash2l, Prmt7, Cisd1, Rassf1, Max, Akt2, Scoc, Tacc1, Ppp1r7, Pask,
Wasl, H3c15, H3c14, Eif4enif1, Uimc1, Slc31a1, Fkbp15, Pnpla8, Nt5c3, Dnaja2, Selenok, Rpl7, Mtmr9, Man2a1, Pnpla1, Stx4a, Lilrb4b, Zfp809, Ssbp3, Zhx3, Vps4a, Fxyd5, Taf15, Ddx56, Srm,
Icam5, Gpam, Ubr3, Nek7, Zbtb7c, Il11ra1, Pknox1, Pcm1, Zfp268, Smim14, Vps13a, Usp47, Syf2, Ptcd3, Polr1a, Serpina10, Sdccag8, Zfand3, Prtn3, Nfat5, Mrps18c, Helq, Bcas3, Tln1, Creb3,
Cebpb, Mapre2, Nr4a3, Tmem154, Nub1, Gm527, Wdr46, Pfdn6, Dennd2d, Akap9, Mnt, Stat1, Rheb, Kif13b, Cdt1, Hp1bp3, Emc2, Spn, Zfp367, Pex11b, Eif4e, Rab1b, Tnfrsf17, Vps33a, Insig2,
Zfp984, Vdac1, Rad18, Urgcp, Hdac10, Polb, Clspn, Cenpa, Pbrm1, Uba5, Pim3, Acad11, Psmg3, Pdk1, Maf, Mycbp, Rbfox2, Marchf5, Herc1, Gosr1, Zfp516, Kcnu1, Rnase10, Gstm4, Rrp1,
Arhgef1, Lrrfip1, Ddx39b, Cass4, Nup188, Dolk, Ubr7, Gon7, Gm20604, Top2b, Shcbp1, Ninj1, Ghr, Alg9, Tmed3, Msl3, Gaa, Slc9a1, Stambp, Mat2a, Xpo7, Nrros, Fanci, Megf9, Dok3,
Zc3h11a, Zbed6, Pkmyt1, Mettl23, Ttll7, Mrps26, Grm2, Ehmt2, Prim2, Vps33b, Atp6v0c, Naa50, Atp6v1a, Smim7, Psmb2, Suox, Taok3, Trim56, Slc31a2, Arhgap25, Slx4ip, Mmp8, Mkks, Wdr77, Fbxo48,
Atp5pb, Tsnax, Trem1, Fancd2, Emc3, Reps1, Lgals3, Anapc10, Abce1, Xpnpep3, St13, Pcnt, Ascc3, Prmt9, Helb, Zfp101, Tonsl, Zbtb38, Pld3, 2310022A10Rik, Scly, Gatb, Napg, Nme2, Gramd4,
Uso1, Rit1, G3bp2, Sprtn, Exoc8, Zxdc, Exosc10, Zbed4, Tet2, Asnsd1, Asdurf, Polr2k, Pms2, Aimp2, Vps26a, Srebf2, Ubac1, Rbm48, Pja2, Pex1, Dohh, Ndufaf6, Junb, Zcchc17, Snrnp40
